microRNA set: GRHL1
Species: Homo sapiens
Database: miEAA, TransmiR Transcription factors precursor

microRNAs (5):
hsa-mir-4738, hsa-mir-6773, hsa-mir-5692b, hsa-mir-12136, hsa-mir-4485
